microRNA set: ESCRT III complex
Species: Homo sapiens
Database: miEAA, miRPathDB GO Cellular component mature

microRNAs (2):
- hsa-miR-15b-5p
- hsa-miR-4468
